GO term: regulation of cholangiocyte proliferation
Species: Bos taurus
Database: Gene Ontology annotations
Description: Any process that modulates the frequency, rate or extent of cholangiocyte proliferation.
Identifier: GO:1904054
Synonyms: regulation of hepatoblast proliferation
Parent terms: is a regulation of epithelial cell proliferation
Regulates: regulates cholangiocyte proliferation
Aspect: biological process
Evidence codes: IEA electronic annotation

Genes annotated directly (1):
- PKHD1 (PKHD1 ciliary IPT domain containing fibrocystin/polyductin): involved in, IEA
